unc-62 (Homeobox protein unc-62)
Caenorhabditis elegans, UniBind robust binding sites

Method: ChIP-seq peaks with a well-placed motif match, within 500 bases of a transcription start site

Genes with a site, most supported first (1685):
Y48G8AL.13, T28F4.7, C08B11.11, C08B11.13, mnk-1, T19C3.11, F37A8.7, mir-80, K01F9.6, lgg-2, sec-61.G, ccch-1, F38B7.15, F38B7.16, nhr-35, 21ur-11723, C30E1.9, nhr-1, ubc-3, cdk-7, scpl-3, tent-5, K06A5.10, unc-14, wdr-23,
T28B8.1, nhr-49, R13H8.5, vps-25, Y18D10A.4, W08E3.5, icd-1, C56C10.14, C56C10.15, jun-1, T24H10.11, xbp-1, hmg-1.2, R13A5.7, cox-5A, mmad-1, M7.15, lin-54, rpl-12, 21ur-1591, 21ur-13533, 21ur-6526, 21ur-944, 21ur-15210, 21ur-8889,
21ur-10547, 21ur-14492, srh-2, unc-60, F53E2.2, pqn-51, K11D12.14, W06H8.16, Y97E10AR.1, unc-23, Y43F8B.2, F13C5.2, F52H2.t1, F52H2.11, F52H2.14, kin-29, dnj-14, glit-1, DL2.1, DL2.2, C25F6.10, C25F6.12, C25F6.14, C25F6.15, M60.4,
myrf-2, T14G8.5, nhr-32, tatn-1, F42D1.7, F42D1.13, F46F2.12, F09C8.4, C53D5.5, egl-30, linc-167, larp-5, ZK973.15, kin-14, C26C6.13, T23G11.7, F55H12.7, linc-84, F16A11.13, C16C2.7, C16C2.8, K10C3.4, K10C3.9, K10C3.10, his-67,
his-68, B0379.10, B0379.13, F11A6.8, rpr-1, alg-2, T07D3.12, nhr-119, ntl-2.1, R05F9.14, F31E8.8, F31E8.14, ceh-38, malt-1, C30G12.9, T05A6.13, T05A6.14, T05A6.16, T05A6.19, F35C11.2, F35C11.4, T15H9.8, R166.10, F44E5.14, F44E5.4,
F44E5.5, E01G4.3, mir-4929, Y46E12BL.9, gei-4, zip-2, K02F3.15, fbxa-55, ogt-1, F56C9.10, sor-1, F54F2.13, hlh-11, tasp-1, epc-1, Y111B2A.34, T07A9.12, 21ur-12468, Y54G2A.67, hlh-30, srlf-7, C42D4.17, elo-3, vit-6, K07H8.16,
21ur-15550, cav-1, par-5, M117.3, M117.11, M117.12, ZK822.9, 21ur-2422, 21ur-15469, 21ur-7020, 21ur-8030, 21ur-3098, 21ur-11384, Y105C5A.1268, Y105C5A.1272, 21ur-12855, 21ur-13200, 21ur-7757, Y51H4A.939, hsp-1, F26D10.23, F48G7.4, dmd-7, K08B12.6, K08B12.8,
T05B11.10, T05B11.12, vps-60, ucp-4, ZK287.9, C51E3.10, F22E12.9, F22E12.10, F22E12.12, T28B11.13, T28B11.24, F17C11.21, F17C11.24, F56H9.2, lap-2, W07G4.11, cept-2, oac-20, F36G9.17, Y51A2D.13, hrg-11.4, R04A9.t1, F28C10.3, C52B11.5, igcm-4,
Y102A11A.14, Y102A11A.16, F52H2.13, F52B10.17, C18B2.4, vha-12, sym-3, F46G11.t1, F46G11.t2, F46G11.11, F46G11.14, fah-1, F46H5.2, K02A6.3, C35B8.3, unc-115, nucb-1, F47B10.11, sdc-2, mir-54, mir-55, mir-56, F09A5.11, F09A5.15, C33G3.4,
T04C10.8, T04C10.9, F46F2.9, Y15E3A.8, Y15E3A.13, cnp-3, Y74C9A.6, Y95B8A.6, pde-6, gsa-1, Y71G12B.37, tub-2, Y71G12A.5, trpp-10, Y23H5B.10, Y23H5B.13, K07A3.4, K07A3.5, F32B5.12, Y71F9AL.21, unc-11, linc-91, F21F3.6, lfe-2, atp-3,
F27C1.2, F27C1.16, F27C1.17, C48E7.1, F48A9.6, K02F2.11, let-383, linc-53, hpo-11, crml-1, T28F4.4, dap-1, C26C6.14, T22C1.11, T22C1.17, T02E1.2, T02E1.9, F52B5.9, lin-28, DY3.11, DY3.12, C36F7.16, C36F7.21, rpl-14, eat-16,
ncs-2, F10G8.12, mut-16, csnk-1, Y106G6E.7, wts-1, T20F10.2, F59C6.15, F59C6.19, Y47H10A.5, ints-4, pry-1, kin-1, F21F12.2, T04B8.5, pqn-42, F19B10.1, dsh-2, mpk-2, C04G6.11, ins-12, C17G10.11, tbc-6, F22D3.7, kat-1,
C30G12.10, linc-107, C30G12.2, ZK1290.5, ZK1290.22, T09A5.16, T09A5.21, F54C9.3, T24B8.3, 21ur-14806, T24B8.22, dnj-20, aakg-5, F33A8.11, aars-1, rga-1, F13D12.11, F44E5.13, npp-3, top-2, Y17G7B.8, Y57A10A.37, Y57A10A.38, Y57A10A.39, F18A11.12,
lec-1, nurf-1, cmtr-1, Y53F4B.47, fbxa-59, fbxa-60, fbxa-26, fbxa-27, mir-229, apb-1, cest-25, pho-9, 21ur-15373, cox-6B, Y71H2AM.20, H06I04.11, H06I04.12, H06I04.13, C32A3.6, C36E8.10, ifet-1, rps-3A, F56F3.10, F56F3.11, pfas-1,
F10F2.10, F26F4.14, rps-12, ska-3, F54E7.10, nfm-1, F42A10.t2, F42A10.11, C56G2.21, R151.1, R151.14, lin-39, C18H2.7, ZK112.4, lin-36, F44B9.11, tsp-2, ZC262.13, F54F2.6, mir-90, K01F9.7, R107.5, spk-1, T20G5.15, Y56A3A.37,
Y56A3A.38, Y56A3A.33, sls-2.8, tim-1, Y75B8A.23, Y75B8A.49, cpf-2, kel-3, act-5, T12D8.11, W06F12.7, cmk-1, egl-4, Y54G2A.52, clec-83, vrp-1, Y54G2A.28, eel-1, mir-58.1, Y67D8A.7, T26C12.8, T26C12.9, W02C12.4, H06H21.8, 21ur-15151,
pygo-1, 21ur-7559, 21ur-2239, 21ur-14129, 21ur-8200, 21ur-11244, 21ur-8766, 21ur-7508, T19E7.26, T19E7.27, 21ur-8899, 21ur-13379, 21ur-8792, 21ur-11773, 21ur-14312, 21ur-8870, C05B10.15, C05B10.19, C05B10.21, D2024.14, F42C5.14, F42C5.16, cyp-33E3, linc-126, 21ur-11902,
C46C2.11, C46C2.12, F38E11.10, F38E11.24, F56H11.9, ins-7, ZK1251.14, cka-1, C02F4.11, C02F4.9, K08C7.1, K08C7.9, allo-1, mir-53, F40F11.3, F40F11.6, rps-11, ZK829.13, ttr-51, ttr-45, 21ur-5002, 21ur-8910, 21ur-6874, 21ur-5873, 21ur-9242,
21ur-11557, 21ur-13467, 21ur-1127, 21ur-11147, lin-66, Y37A1B.331, Y37A1B.332, Y37A1B.336, Y37A1B.337, ccar-1, Y67A10A.14, 21ur-7591, 21ur-10179, Y40H7A.10, 21ur-4753, 21ur-4970, 21ur-14952, 21ur-9758, ntl-11, 21ur-1867, 21ur-8767, gln-3, 21ur-2369, 21ur-1041, 21ur-983,
21ur-9615, mfsd-8.1, 21ur-3303, 21ur-9371, B0348.10, npr-5, icl-1, C05E4.16, nhr-256, ZK697.16, ugt-64, B0213.24, irg-2, C49G7.10, nhr-57, T28F12.4, Y58A7A.5, Y58A7A.8, C03A7.13, CD4.18, CD4.19, C10F3.16, seip-1, R01B10.7, W06H8.15,
C37C3.2, snap-1, lmd-3, ZK994.7, T18H9.9, F25D1.10, F25D1.11, saeg-1, F58B4.11, F17C11.4, anr-43, F17C11.20, pptr-2, R13H4.11, R31.7, C51F7.3, C51F7.4, F28C1.14, W04D2.8, unc-112, mpst-3, cpr-3, Y39B6A.43, Y43F8C.3, linc-81,
ipla-3, sor-3, C04E7.t1, C04E7.7, vha-15, dhhc-9, pccb-1, gpd-2, mai-1, K09C4.1, aex-4, K03C7.10, K03C7.15, T06F4.5, W01H2.8, F48D6.5, F48D6.6, dpy-23, R160.8, K02G10.9, K02G10.14, calu-1, M03F4.12, C42D8.t1, C42D8.14,
C25F6.13, C25F6.16, C25F6.19, C25F6.22, W01C8.13, klp-13, hsp-3, C03B1.13, ets-4, R03E9.8, F41D9.t3, tag-123, sdha-1, D2021.5, D2021.6, ZK899.1, T14B1.1, lec-8, ZC506.1, W07E11.1, W07E11.7, F58A3.6, lpr-4, F57G12.1, F57G12.6,
F57G12.12, F17E5.2, C53C7.t1, C53C7.t2, C29F7.3, cdk-4, F18H3.1, pab-2, C04A11.t1, M163.13, M163.15, tmem-184, F33C8.9, atf-4, T04C10.11, epn-1, F01G12.t1, F01G12.15, twf-2, F38E9.8, F22H10.3, T20F7.1, H18N23.2, Y48G1C.8, imb-3,
mig-1, npr-23, mab-20, Y71G12B.35, epg-2, F32B5.6, cpz-1, Y71F9B.21, lron-11, rpl-10a, Y71F9AL.9, Y71F9AL.19, Y71F9AL.20, Y71F9AR.7, Y71F9AR.9, Y71F9AR.2, nhr-64, Y44E3A.1, W05F2.4, unc-108, F55C7.2, unc-89, gclm-1, akir-1, sls-2.4,
R12E2.18, met-1, ZK973.23, C41D11.3, T01A4.6, B0041.5, B0041.12, rpl-41.2, 21ur-14928, dip-2, F54C1.6, pat-10, kin-32, pfkb-1.1, Y110A7A.24, F48C1.13, F48C1.15, F27C1.4, 21ur-13310, T19B4.8, T19B4.9, lron-8, rnt-1, C06A5.3, unc-94,
ZK484.6, ZK484.11, T09B4.5, T09B4.21, T09B4.16, mir-1, T09B4.17, T09B4.3, T09B4.13, C48E7.6, C10G11.13, C10G11.15, ZC308.6, snt-4, dad-1, tre-1, F57B10.17, ipgm-1, let-607, D2092.13, mec-6, pqn-21, T21G5.8, asd-2, T21G5.7,
C48B6.13, F15C11.7, plin-1, plag-15, asic-2, T28F4.8, C26C6.12, dcp-66, D2030.2, pck-2, T22C1.14, linc-58, mir-8209, rfgp-1, K02B12.11, F43G9.17, F43G9.20, DY3.9, pyk-1, stn-1, F30A10.16, 21ur-14484, C36F7.19, ikb-1, C16C2.5,
C16C2.6, K02A11.7, K02A11.10, T24D1.6, sys-1, aha-1, C25A1.15, ZC247.2, F37D6.10, F25H2.15, daf-16, H36N01.1, H36N01.4, H36N01.5, H36N01.2, F58D5.t1, Y47H10A.4, T04D3.5, T04D3.t2, Y40B1A.5, soem-1, Y87G2A.1, Y87G2A.18, mir-1824, Y87G2A.25,
W09C5.1, scpr-1, gpap-1, C49A1.17, Y54E5B.6, Y54E5B.7, 2L52.1, T25D3.8, K01A2.5, acdh-9, F28A10.13, F47F6.13, F47F6.15, F54D12.16, sup-9, nspf-1, clec-126, W09G10.t2, W09G10.t3, F53C3.6, K10G6.10, hmg-11, clec-140, F33G12.6, EEED8.2,
sahd-1, sls-2.2, C17C3.23, cdc-14, lin-4, F59G1.12, casy-1, B0034.8, B0034.16, F40H3.7, F40H3.9, upb-1, C29F5.1, C29F5.11, set-4, K03H9.7, K03H9.8, C56E6.11, C56E6.14, F18C5.10, T14B4.17, T14B4.18, T14B4.8, T13C2.3, F31E8.10,
F31E8.21, egl-27, C04A2.9, hrpl-1, C44B7.t1, C44B7.15, F22D3.8, T02G5.14, T02G5.15, fust-1, pcrg-1, mrpr-1, F21D12.3, msra-1, ZK1290.20, pde-4, alfa-1, T05A6.11, T09A5.18, DH11.2, K02C4.2, K02C4.8, K02C4.5, chst-1, C41C4.9,
C41C4.11, C41C4.15, unc-105, cct-1, mig-5, fdgt-2, taap-1, T13H5.1, W01C9.6, K08F8.12, sgn-1, F07H5.5, F07H5.13, B0457.17, sftd-3, aqp-2, C01G6.13, ZK1307.1, shk-1, daf-19, tts-2, pro-1, rsp-7, snu-13, M28.13,
tceb-3, gskl-1, R03D7.12, C09D8.15, B0491.t1, B0491.t2, B0491.11, emc-5, mir-35, Y62F5A.16, dnj-13, F54D5.18, F54D5.22, F54D5.7, F54D5.19, F54D5.5, F54D5.20, F54D5.21, din-1, F07A11.10, F07A11.15, alh-8, W03C9.5, Y57A10A.14, faxc-1,
mir-77, srh-70, T21B4.20, F42G4.9, rpoa-1, F08G2.10, F08G2.5, W07G1.25, K04B12.2, K04B12.8, osta-3, rab-18, kbp-4, fbxa-30, W04B5.1, linc-143, elmd-1, hecw-1, C56G7.t1, C56G7.4, rsu-1, acy-3, T24A11.7, T24A11.8, dnj-16,
tag-131, H38K22.8, atf-7, M88.10, idhg-1, mab-21, T23F11.7, T23F11.10, T23F11.8, T23F11.9, tag-243, ppat-1, T04A8.17, acy-1, F17C8.10, F17C8.3, C26E6.15, wip-1, pcf-11, linc-2, srpr-2.2, R144.16, T15B12.t1, R02F2.1, mlc-3,
C05D2.12, C05D2.13, arf-1, R12B2.12, W04D12.2, ubq-1, T04C9.8, T04C9.11, F47D12.9, Y102E9.5, K07E12.6, ten-1, T07E3.4, rpl-6, alh-12, C07H6.18, mir-231, linc-57, K06H7.2, C50C3.15, fbxl-1, C02F5.15, F10E9.20, unc-116, rfp-1,
R05D3.8, C02D5.2, C13G5.3, anmt-1, mir-238, lin-9, ZK643.9, pde-2, R08D7.8, F59B2.8, far-1, far-2, F02A9.8, F02A9.9, clip-1, C40H1.7, pir-2, sod-4, rpac-19, C15H7.7, C15H7.9, vha-1, ZK632.4, ZK632.17, gpdh-2,
cor-1, div-1, cnk-1, hat-1, atx-2, unc-49, T21C12.11, smap-1, sca-1, K11D9.6, linc-129, Y47D3B.25, bed-2, Y47D3B.24, crh-1, Y41C4A.24, zip-1, bckd-1A, T12D8.9, set-16, drr-2, lit-1, Y38C1AA.17, Y38C1AA.18, Y38C1AA.16,
tcl-2, rcat-1, pat-6, snai-1, rps-24, mrpl-55, F56A11.12, C05G6.t1, C18H7.16, F41A4.t1, F41A4.3, Y55F3BR.15, Y55F3BR.18, Y55F3BR.19, Y38F2AR.14, nprt-1, Y54G2A.68, Y54G2A.69, T23E1.6, Y67D8A.9, madf-9, F28F9.9, F35F11.4, jmjd-1.2, F29B9.11,
cyc-2.1, 21ur-5783, soc-2, 21ur-6661, 21ur-7851, 21ur-13654, 21ur-14146, elo-6, F41H10.36, 21ur-971, 21ur-4907, 21ur-11798, 21ur-9060, B0273.112, 21ur-4254, 21ur-11950, 21ur-15223, 21ur-14633, 21ur-9552, 21ur-13076, fkh-7, 21ur-3187, 21ur-8481, skn-1, 21ur-10289,
21ur-206, 21ur-6898, 21ur-4549, 21ur-11549, C31H1.97, 21ur-15008, 21ur-3216, 21ur-184, 21ur-3556, 21ur-5578, 21ur-7043, B0350.74, B0350.83, 21ur-11542, 21ur-9309, 21ur-12530, 21ur-4552, 21ur-10077, 21ur-11646, 21ur-13565, M03D4.74, M03D4.77, Y73B6BL.280, 21ur-12837, 21ur-12696,
21ur-6496, C43G2.25, C43G2.26, C43G2.27, dnj-11, F38A5.2, hil-7, C01B10.45, C01B10.48, C01B10.49, C17H12.32, C17H12.35, vha-8, C17H12.2, cest-4, C17H12.11, 21ur-7761, 21ur-12369, 21ur-6689, 21ur-7170, tre-2, ZK381.43, ZK381.53, ZK381.57, ZK381.61,
ZK381.45, ZK381.51, ZK381.54, ZK381.59, 21ur-2087, ZK381.34, adah-1, nhr-105, 21ur-10311, cest-10, F42C5.13, mob-3, unc-82, B0496.12, B0496.14, his-61, his-62, pam-1, dif-1, C08G9.6, ric-3, sax-7, isp-1, islo-1, F42G8.16,
H09I01.2, H09I01.4, his-31, his-32, praf-3, pdtf-1, T26A8.4, F42A9.18, exc-5, D1046.10, C53D6.20, C53D6.21, fbxc-58, smy-2, smy-1, chca-1, nhr-34, 21ur-15257, 21ur-8796, nhr-97, mir-5551, uba-1, C24F3.2, C24F3.7, C02F4.10,
Y69E1A.5, Y69E1A.11, Y69E1A.15, Y69E1A.9, ttr-17, pfd-1, F01G4.6, C08F8.13, C05C12.4, mep-1, M04B2.11, M04B2.12, M04B2.13, F58B3.6, ZK792.10, K01A6.12, F38H4.15, mir-124, C29E6.8, C29E6.11, unc-22, ZK617.11, ZK617.23, ZK617.26, ZK617.8,
ZK617.18, K08E4.3, K08E4.12, eri-12, F35G2.17, ltah-1.1, F08G5.3, F08G5.t1, F08G5.t2, F08G5.18, F53B2.8, hsb-1, let-99, M02B1.3, mbk-2, 21ur-168, 21ur-7831, 21ur-6736, T23G4.2, 21ur-3987, 21ur-5024, 21ur-14338, 21ur-6742, 21ur-11143, 21ur-1894,
21ur-3314, 21ur-4078, 21ur-789, 21ur-6576, 21ur-12930, 21ur-10560, 21ur-166, 21ur-5859, 21ur-11577, 21ur-1580, 21ur-1564, 21ur-10150, 21ur-9560, 21ur-12934, 21ur-8457, 21ur-2469, 21ur-8945, Y37A1B.330, 21ur-12032, 21ur-9094, 21ur-6005, 21ur-5281, 21ur-5372, 21ur-5406, 21ur-6161,
21ur-12746, 21ur-15088, 21ur-8701, 21ur-8263, 21ur-121, 21ur-5114, 21ur-10020, 21ur-10002, 21ur-11396, 21ur-1982, 21ur-3019, 21ur-12198, 21ur-11713, nspg-9, dld-1, LLC1.120, 21ur-865, 21ur-12748, 21ur-2216, 21ur-3741, 21ur-3359, 21ur-6081, 21ur-11572, 21ur-4094, 21ur-3468,
21ur-8862, 21ur-10291, 21ur-14646, 21ur-5629, 21ur-4897, 21ur-4011, 21ur-7832, Y105C5A.14, 21ur-13726, 21ur-9312, 21ur-1368, 21ur-201, 21ur-3285, 21ur-670, 21ur-4701, 21ur-8652, 21ur-9912, 21ur-12378, 21ur-6144, 21ur-11366, 21ur-2592, 21ur-1010, 21ur-11648, 21ur-11233, 21ur-8310,
21ur-11847, 21ur-14317, 21ur-6540, 21ur-7157, 21ur-1441, Y65A5A.t1, Y65A5A.27, 21ur-8203, 21ur-2615, fbxb-72, C39F7.6, dod-3, arrd-21, R08F11.1, Y45G5AM.11, F32D1.3, unc-62, C18G1.1, C37H5.13, mlk-1, Y58A7A.3, Y58A7A.4, Y58A7A.7, C10G8.t1, C10G8.9,
nhr-142, F44E7.9, F26F12.3, dhs-17, ttn-1, W06H8.11, W06H8.12, W06H8.13, W06H8.14, W06H8.17, mrck-1, F31F7.5, F31F7.6, F31F7.8, F13H6.11, F13H6.14, F13H6.15, F13H6.19, bcf-1, F57F4.5, F57F4.8, ZC404.17, T19F4.3, T19F4.5, T19F4.6,
odc-1, K11C4.13, Y57E12B.5, Y57E12B.8, ptr-15, VC5.2, linc-117, clic-1, T05B11.11, C37C3.9, anr-36, C37C3.16, C37C3.18, F20D6.10, cri-2, T23B12.6, his-5, his-6, F25G6.19, tag-196, ZC190.14, ZC190.11, ZC190.16, F21C10.10, col-144,
T18H9.10, F07C3.14, tos-1, E02C12.8, sulp-8, drap-1, F40F9.14, F40F9.15, ztf-7, F46B6.15, fshr-1, anmt-3, T06E8.6, F29F11.7, F29F11.8, F29F11.15, F29F11.21, bgal-1, C03E10.8, C03E10.9, T03F7.8, T03F7.14, mig-17, nhr-68, H12C20.7,
T27F2.5, T27F2.6, F46F3.14, F46F3.9, R13H4.13, R31.2, 21ur-14381, F58H1.13, gcy-33, F57F5.t1, F57F5.7, lhpp-1, C13C4.11, C13C4.12, vab-8, cal-1, C13C12.7, F45D3.8, ZC455.t1, ZC455.14, ZC443.8, T07F10.9, T16G1.7, F15B9.t1, F15B9.14,
try-10, C34B4.2, C34B4.12, B0365.10, noca-1, K03H4.7, col-159, col-160, zip-5, ifbp-1, frm-10, sptl-3, par-1, 21ur-15491, atfs-1, vha-13, F43D2.11, F43D2.13, pmp-3, rfc-1, haf-7, ret-1, H12D21.9, H12D21.10, unc-76,
C29F3.7, pqn-71, T23F1.t1, T23F1.t2, T23F1.8, T23F1.9, T10C6.15, cpl-1, Y59A8B.24, Y17D7C.3, K02E2.11, B0250.18, Y38H6C.9, fbxa-150, Y44A6C.4, sbt-1, ife-2, egl-17, F38G1.t2, B0310.1, B0310.10, B0310.12, B0310.11, T19D7.6, rncs-1,
ife-4, ttr-37, T01B6.5, gcy-31, rabr-1, R11B5.6, T03G6.5, T03G6.6, nhr-40, F53B3.5, B0410.3, Y41G9A.15, aqp-7, M02F4.t1, M02F4.t2, M02F4.12, ZK377.13, vit-4, F59D8.3, F35A5.8, K03C7.5, ZC64.5, T19D2.6, T19D2.8, C16B8.13,
F09F9.10, F09F9.13, ZK470.2, ZK470.9, pdi-2, C07A12.19, T13H2.7, T13H2.9, C46C11.3, F43C9.6, M03F4.4, lfi-1, vit-2, T03G11.13, T03G11.17, F32A6.7, T23F2.10, T23F2.11, unc-97, set-20, W01C8.5, rgs-6, C41G11.15, C41G11.18, C41G11.20,
C54H2.10, C54H2.11, sft-4, F46G11.16, F13D11.18, F13D11.19, F13D11.14, F13D11.21, C15H9.9, C34H3.12, C34H3.19, C14F11.t1, C14F11.16, C14F11.29, C14F11.17, C14F11.32, lro-1, cest-16, col-167, T22E5.10, T28B4.t1, T28B4.14, ttr-6, F38B6.14, F38B6.23,
R03E9.9, H22K11.8, atg-2, F41C6.11, F41C6.13, F14B8.13, F46H5.3, F46H5.9, epg-7, unc-98, F08C6.18, pcca-1, stn-2, rte-3, F27D9.9, unc-18, eef-1A.2, R03G5.8, C54D2.14, C14F5.10, C14F5.11, 21ur-13424, unk-1, C18A11.11, C18A11.12,
K07E3.4, F40B5.2, dhhc-14, M02D8.3, unc-27, ZK721.6, C06E2.12, C24A3.13, F47E1.9, H08J11.4, H08J11.10, vav-1, C35B8.6, tmc-2, B0416.8, B0416.9, ZK899.t1, ZK899.9, ZK899.10, F49E2.5, F34H10.t1, F34H10.7, F15G9.t1, F15G9.t2, F15G9.8,
F15G9.9, 21ur-12348, tsp-21, C17G1.9, C17G1.11, F19C6.9, F19C6.11, ncs-4, C07A4.4, C07A4.7, acl-5, pkn-1, F59F5.9, F57C7.9, F57C7.10, M79.8, F57C7.12, M79.11, M79.14, T21B6.9, T21B6.11, T21B6.13, T21B6.14, del-5, lpr-3,
C09F12.6, W02H3.t1, W02H3.1, hst-2, C03A3.7, ttyh-1, F42E11.6, T25C12.7, T25C12.11, T25C12.12, hpo-34, F29G6.4, C35C5.15, C35C5.16, C35C5.17, C35C5.19, T04F8.2, F54F7.t1, F54F7.t2, F54F7.12, F54F7.13, cab-1, C23H4.10, C23H4.11, atf-6,
scd-1, R01H5.t1, R01H5.2, C02B4.t1, C02B4.t2, C02B4.8, mir-62, ugt-50, cept-1, C52G5.5, C52G5.9, R12H7.6, asp-4, R04D3.t2, sir-2.2, F46G10.4, C49F8.10, C49F8.11, H06A10.t1, H06A10.3, R01E6.11, R01E6.16, bra-1, C04A11.8, K02B9.6,
K02B9.9, C04C11.16, C04C11.21, C04C11.6, C04C11.9, C04C11.19, C04C11.20, C04C11.11, dyc-1, C33G3.11, linc-54, nhr-3, H01A20.2, H01A20.5, H01A20.4, F54E4.3, F54E4.5, F54E4.8, F33C8.4, C05G5.1, wshc-2, F42D1.8, F42D1.11, T04C10.7, C18B12.11,
pkhm-2, H03A11.9, H03A11.10, Y15E3A.5, C33A11.2, F47C8.3, F39D8.3, zipt-7.2, H13N06.9, H13N06.10, ergi-3, B0395.3, F09C8.5, R11.t1, mua-6, W10G6.5, C11G6.6, W09B12.2, eat-17, T27B1.8, K08B5.2, K08B5.7, C06G1.t1, F43B10.4, F43B10.5,
T01C8.9, aak-2, F41G4.10, F41G4.11, K02H8.4, F10D7.3, sup-10, T23E7.2, T23E7.8, T23E7.9
